Fistula of genitourinary tract
Homo sapiens, DisGeNET, all sources

UMLS: C0853877
Class: Anatomical Abnormality

Score 0.1 to 0.3 (11):
LFNG, OCRL, RET, ITGA8, RECQL4, DLL3, FGF20, GREB1L, HES7, RIPPLY2, MESP2
